Organism: Homo sapiens
Source: Enrichr library BioPlex 2017
Set type: proteins that physically interact with the named protein or belong to its complex
Resource: http://bioplex.hms.harvard.edu/

Genes (35):
ANK3 ATP2B2 COG3 DDX1 DPEP1 EIF2B3 EIF2B5 GEMIN4 HEATR3 HS2ST1 IPO7 LMBR1 MAPK3 MPPE1 MT-CO1 NOP9 NUP107 NUP160 NUP85 NUP98 PEX19 PPP4R2 RMND1 SAAL1 SLC39A4
SPSB3 TBC1D15 TPCN2 TSKU TSLIG3A TTYH3 VPS18 VPS8 XPO4 ZNG1A

Gene list: UXS1
